Organism: Caenorhabditis elegans
Source: Gene Ontology annotations
Aspect: biological process
Evidence codes: IEA electronic annotation

Genes annotated directly (2):
- vps-25 (Vacuolar protein-sorting-associated protein 25): involved in, IEA
- vps-22 (Vacuolar-sorting protein SNF8): involved in, IEA

Further genes annotated to more specific terms (16):
vps-20 tsg-101 vps-36 ego-2 vps-60 vps-32.1 C01A2.4 sand-1 vps-24 vps-28 mvb-12 did-2 R12C12.5 vps-2 chmp-7 stam-1

GO term: multivesicular body sorting pathway
A vesicle-mediated transport process in which transmembrane proteins are ubiquitylated to facilitate their entry into luminal vesicles of multivesicular bodies (MVBs); upon subsequent fusion of MVBs with lysosomes or vacuoles, the cargo proteins are degraded.
Identifier: GO:0071985
Parent terms: is a vesicle-mediated transport
Child terms with annotated genes: endosome transport via multivesicular body sorting pathway (18)
